Organism: Mus musculus
Source: Gene Ontology annotations
Aspect: cellular component
Evidence codes: IBA biological aspect of ancestor; IEA electronic annotation; ISO sequence orthology; ISS sequence or structural similarity

Genes annotated directly (9):
- Luc7l (Luc7-like): part of, IEA; IBA
- Luc7l2 (LUC7-like 2 (S. cerevisiae)): part of, IEA; IBA
- Luc7l3 (LUC7-like 3 (S. cerevisiae)): part of, IEA; IBA
- Snrpc (U1 small nuclear ribonucleoprotein C): part of, IEA; ISS; IBA; ISO
- Snrpd1 (small nuclear ribonucleoprotein D1): part of, ISS; IBA; ISO
- Snrpe (small nuclear ribonucleoprotein E): part of, ISS; IBA; ISO
- Snrpf (small nuclear ribonucleoprotein polypeptide F): part of, ISS; IBA; IEA; ISO
- Snrpg (small nuclear ribonucleoprotein polypeptide G): part of, ISS; IBA; ISO
- Snrpn (small nuclear ribonucleoprotein N): part of, IBA; ISO

Genes annotated directly: part of, IBA (4):
Snrpb2 Prpf39 Prpf40a Prpf40b

Genes annotated directly: part of, ISS; IBA; ISO; IEA (5):
- Snrnp70 (small nuclear ribonucleoprotein 70 (U1))
- Snrpa (small nuclear ribonucleoprotein polypeptide A)
- Snrpb (small nuclear ribonucleoprotein B)
- Snrpd2 (small nuclear ribonucleoprotein D2)
- Snrpd3 (small nuclear ribonucleoprotein D3)

Genes annotated directly: part of, IEA (163):
Gm22042, Gm22043, Gm22054, Gm22082, Gm22126, Gm22145, Gm22155, Gm22177, Gm22220, Gm22248, Gm22283, Gm22350, Gm22361, Gm22456, Gm22507, Gm22513, Gm22656, Gm22658, Gm22738, Gm22739, Gm22741, Gm22809, Gm22810, Gm22826, Gm22847,
Gm22866, Gm22868, Gm22945, Gm22978, Gm22979, Gm23000, Gm23021, Gm23039, Gm23040, Gm23050, Gm23054, Gm23099, Gm23100, Gm23101, Gm23230, Gm23238, Gm23239, Gm23240, Gm23249, Gm23294, Gm23303, Gm23322, Gm23330, Gm23376, Gm23405,
Gm23435, Gm23447, Gm23458, Gm23464, Gm23467, Gm23470, Gm23485, Gm23497, Gm23509, Gm23510, Gm23511, Gm23518, Gm23540, Gm23680, Gm23686, Gm23692, Gm23727, Gm23735, Gm23737, Gm23738, Gm23741, Gm23796, Gm23838, Gm23845, Gm23850,
Gm23895, Gm23928, Gm23972, Gm23980, Gm24004, Gm24030, Gm24032, Gm24036, Gm24038, Gm24041, Gm24046, Gm24056, Gm24136, Gm24145, Gm24152, Gm24192, Gm24200, Gm24251, Gm24291, Gm24305, Gm24405, Gm24409, Gm24446, Gm24524, Gm24526,
Gm24547, Gm24621, Gm24622, Gm24624, Gm24626, Gm24671, Gm24691, Gm24725, Gm24788, Gm24924, Gm24929, Gm24977, Gm25004, Gm25005, Gm25115, Gm25124, Gm25130, Gm25134, Gm25140, Gm25184, Gm25189, Gm25201, Gm25260, Gm25280, Gm25308,
Gm25411, Gm25421, Gm25481, Gm25489, Gm25513, Gm25514, Gm25515, Gm25581, Gm25587, Gm25589, Gm25627, Gm25630, Gm25650, Gm25682, Gm25699, Gm25704, Gm25721, Gm25728, Gm25730, Gm25796, Gm25818, Gm25831, Gm25926, Gm25938, Gm26046,
Gm26057, Gm26110, Gm26121, Gm26126, Gm26146, Gm26150, Gm26244, Gm26263, Gm26264, Gm26312, Gm26361, Gm26442, Gm26505

GO term: U1 snRNP
A ribonucleoprotein complex that contains small nuclear RNA U1, a heptameric ring of Sm proteins, as well as several proteins that are unique to the U1 snRNP, most of which remain associated with the U1 snRNA both while the U1 snRNP is free or assembled into a series of spliceosomal complexes.
Identifier: GO:0005685
Synonyms: snRNP U1
Parent terms: is a spliceosomal snRNP complex
